Organism: Rattus norvegicus
Source: Rat Genome Database disease ontology annotations
Evidence codes: ISO sequence orthology

Genes annotated directly (1):
- Adarb1 (adenosine deaminase, RNA-specific, B1): ISO from OMIM; ISO from ClinVar PMID:25741868

Disease: Neurodevelopmental Disorder with Hypotonia, Microcephaly, and Seizures
Autosomal recessive disorder characterized by global developmental delay with axial hypotonia, inability to sit or walk, and severely impaired intellectual development with absent language. (OMIM)
Identifier: DOID:9008601
Synonyms: NEDHYMS
Parent terms: is a microcephaly; is a visual epilepsy; is a Neurodevelopmental Disorders; is a Muscle Hypotonia
